# High altitude pulmonary hypertension

Organism: Homo sapiens
Source: DisGeNET, all sources
Class: Disease or Syndrome

Score 0.3 or more (1):
GUCY1A1

Score below 0.1, mostly text-mined (7):
- ACE (angiotensin I converting enzyme)
- HIF1A (hypoxia inducible factor 1 subunit alpha)
- VCAM1 (vascular cell adhesion molecule 1)
- MTMR4 (myotubularin related protein 4)
- SETD2 (SET domain containing 2, histone lysine methyltransferase)
- TMOD3 (tropomodulin 3)
- TWIST2 (twist family bHLH transcription factor 2)

UMLS: C0340552
